# Aganglionosis, Colonic

Organism: Homo sapiens
Source: Harmonizome dataset DisGeNET Gene-Disease Associations
Set type: disease
Association: gene-disease associations curated from genetic association studies
Measurement: genetic association by data aggregation from genome-wide association and other genetic association studies

Genes (29):
- BCOR (BCL6 corepressor)
- BMI1 (BMI1 proto-oncogene, polycomb ring finger)
- CALB2 (calbindin 2)
- CAVIN2 (caveolae associated protein 2)
- CX3CL1 (C-X3-C motif chemokine ligand 1)
- ECE1 (endothelin converting enzyme 1)
- EDN3 (endothelin 3)
- EDNRB (endothelin receptor type B)
- F2R (coagulation factor II thrombin receptor)
- FH (fumarate hydratase)
- GDNF (glial cell derived neurotrophic factor)
- KITLG (KIT ligand)
- MT1A (metallothionein 1A)
- NRG1 (neuregulin 1)
- NRTN (neurturin)
- NTRK1 (neurotrophic receptor tyrosine kinase 1)
- NTRK3 (neurotrophic receptor tyrosine kinase 3)
- PAX3 (paired box 3)
- PHOX2B (paired like homeobox 2B)
- PPARG (peroxisome proliferator activated receptor gamma)
- RET (ret proto-oncogene)
- SNRNP70 (small nuclear ribonucleoprotein U1 subunit 70)
- SOX10 (SRY-box transcription factor 10)
- TCOF1 (treacle ribosome biogenesis factor 1)
- TP53 (tumor protein p53)
- TSGA13 (testis specific 13)
- UTP25 (UTP25 small subunit processome component)
- VAMP5 (vesicle associated membrane protein 5)
- XPO1 (exportin 1)

Link: https://www.disgenet.org/browser/0/1/0/C0085758
